# 8-(4-chloro-phenylthio)-2'-O-methyladenosine-3'-5'-cyclic monophosphate

Organism: Homo sapiens
Source: Harmonizome dataset CTD Gene-Chemical Interactions
Set type: chemical
Association: gene-chemical associations by manual literature curation
Measurement: association by literature curation

Genes (8):
ACTA2, CASP3, CTNNB1, CXCL8, NFKBIA, PRKAA1, RELA, TJP1

Link: http://ctdbase.org/detail.go?type=chem&acc=C473217
